Organism: Homo sapiens
Source: Harmonizome dataset COSMIC Cell Line Gene Mutation Profiles
Set type: cell line
Association: gene-cell line associations by mutation of gene in cell line
Measurement: gene mutation by data aggregation

Genes (1237):
KCNC2, RNFT2, CRIPTO, COL6A3, PLB1, TRPC5, PTPN12, PFDN4, ITGAL, SLC47A1, PARP10, TOPBP1, CHD7, EVI5L, RTL1, CFHR3, OR2G2, SCN10A, IMPG2, MYO5C, RGS6, TPTE, CNTNAP2, ACTL7B, ZNF268,
TRIM17, DACT1, MUC3B, MED12, SPATS2, HYDIN, BRD7, MBOAT7, ZNF479, OR14K1, MYH7, FZD10, ZNF28, KLHL12, RUFY4, HCRTR2, C4A, GDI2, CENPC, STK11IP, CACNA1E, SLAMF9, POMT1, MAN2A1, PEX6,
HDHD5, OR4C46, SLC35F1, COL6A6, ACAD9, ZIM2, GSE1, PRELID3B, IBTK, ZBED4, MIA2, CACNA1S, CDH12, KLHL38, SEC14L4, RGS18, UGT2B4, ACVR1, ZIC5, BCHE, CLSTN2, ABCA6, TMC3, CLSPN, NFIL3,
SF3A1, MUTYH, COPG1, ACOXL, ACSM1, C7, SGSM3, KLK1, DCAF4L2, PLCL1, CDH23, FILIP1, MARK1, TAAR6, PIEZO2, CERS6, SLC28A3, XPO6, ZNF638, LRRK1, ANKAR, ST6GAL2, TLR6, PCDHGA6, CRTAC1,
PML, OR6N2, GAK, PSG3, PRDM9, CABLES2, POU3F1, DEFB112, PPIE, MRE11, POLR1B, GGTLC2, SRL, TSC22D1, PCDHB1, PPP1R3A, MYT1L, OSBPL2, NCOA4, RNLS, CYP2C19, DOT1L, DQX1, ABCC2, MDN1,
HTR1A, ANKS6, ZDHHC24, AKAP4, GRIA3, LIPM, TBXA2R, D2HGDH, HBP1, TRIML2, TXNDC11, MAP4K3, SH3TC2, SEMA3B, SNX14, PCDHG@, TCN2, UGT2A3, ETS1, TCHH, UNK, ZNF679, CCDC27, ATXN7L3, FANK1,
DSCR4, STH, CYTH1, DMGDH, FREM2, MUC16, THBS2, TIAM1, MMRN1, NLRP8, TPP2, DUSP2, SPHKAP, DNAH14, MYH9, ARNT, WNK1, NFKBIZ, CD180, PCK1, SIX6, GYPC, OR5M3, OR2M3, DCLRE1B,
RETREG1, RIPOR3, MGRN1, OTX2, FLG, ASCC3, FAM47A, SHMT2, AJUBA, ATG9B, MUC4, SCN3A, ADAM19, KDM5A, LIMK1, DROSHA, MYH4, PCLO, CMKLR1, PPP2R2C, CHIC2, NFASC, FJX1, CD9, RHAG,
RPAIN, NR0B1, ZMYND11, TMEM196, DOCK2, YARS1, PEG3, STK36, OR1Q1, CASS4, DCUN1D4, SULT1B1, PYGL, SLAMF7, HUNK, GPR135, TLN2, MYO18B, TNXB, SH2D5, TACC2, DUOX2, TSHZ2, A1CF, RAB3B,
LRRK2, TG, ACOX3, ATP2C2, SLC4A8, ADAMTSL4, NRCAM, KCNK16, SPTAN1, CDH9, DNAH17, FBN2, EBF3, MYO10, TMEM212, ZNF423, KY, ZEB2, PABIR2, OR51G1, TBXAS1, SERPINA12, GPR85, SP100, KCNJ12,
MROH7, OR5K4, IFFO2, EEF1A2, CDK11B, ZNF736, VEGFC, MOV10L1, KCNJ5, SLC7A6OS, SAE1, OLFM4, ADCY5, TRIM29, AFF1, PTPRB, C2CD3, TAF3, NLRP13, FBLN1, KLHL40, APCDD1L, RIMBP2, IGSF3, PPFIA2,
ADAR, SETD1A, H6PD, OR4A16, WFIKKN2, RRP12, SLC16A14, NWD2, DDI2, MUC3A, ANGPTL5, TBC1D2B, SACK1H, TGFBR3, PIK3CG, CACNA2D1, ARHGAP24, MIDN, DELE1, CYTH2, ABCB11, ZNF536, XIRP1, NSMCE3, IQGAP3,
LRP2, VPS4B, POTED, ABCB7, SLC19A1, MYH2, FRY, PKD1L3, CCDC85A, ORM1, APOBEC3B, NET1, ADAMTS4, FMN2, SYNPO2, AHNAK, SLFN5, XKR6, GALNT15, ELF3, PFKP, OR1A1, PKP2, NAALAD2, OR4Q3,
FAM135B, GIMAP5, HGF, RSF1, LRBA, SATB1, TRANK1, CORO7, SCRN3, RNASE7, C4B, CTH, KCNV2, GALNT10, NCKAP5, ZNF770, C9, CWF19L2, PITX1, GLIPR1L2, GPR32, DEPDC1, TYRP1, MYH1, GPR12,
CPSF6, ZNF165, ADAMTSL3, ZNF280B, PCDH9, ROBO3, C1QTNF2, TMEM207, TRIM65, SIRPG, CEP104, DDX18, PSMB11, GPC5, CEACAM16, HELB, FOXN4, FLRT2, KIAA1755, BTD, RPS19, THSD7A, HSPA6, EXPH5, MGAT3,
SLITRK1, CTNNB1, POU6F2, SP140, MYO16, FAT4, DPY19L4, LRRC63, ZNF365, OTOG, EIF4E1B, DCAF10, CD3E, TOX2, EEF1G, SLC25A26, EPRS1, MSC, ZKSCAN8, BIRC6, FAM162A, GOLGA7B, CAST, OR5A2, PLP2,
LRRC10, MUSK, ZNF215, FBXL7, PTK7, SNAP91, LRRC8E, KLF11, SLC45A1, SIPA1L1, NT5C1A, URB1, CD300LD, TJAP1, HEATR6, SLC7A14, TBCD, LYPD3, ABCA1, PHF20, CCKAR, FAT1, ARHGAP40, MIPOL1, SSTR4,
ABCA13, RIMS2, PNLIPRP3, GH2, FAT3, MEF2B, TIGD6, TLN1, TNIK, LRP1B, MTHFD1L, RICTOR, ZSCAN1, ASH1L, HOXC4, OR52R1, ADAMTSL2, CACHD1, VSNL1, NES, GBP5, LMO1, SCAF4, PRAME, GSDMA,
CEP162, ZBTB22, SLC4A7, STX16, AK9, EIPR1, ZMYM6, OPN1MW, RECK, EML5, LILRB3, TIE1, SGK3, PKHD1, CCDC91, PLXNB2, BORCS8-MEF2B, TSPAN11, CHORDC1, DKK1, VCAN, TBC1D31, KIF2B, CTSF, ANAPC1,
STYXL2, ARHGEF10, POT1, PRORP, GFOD2, CACNA2D3, IL2RA, MUC19, FZD4, CHD3, GABRG2, RB1CC1, RSBN1L, OR4C6, CLEC12B, MARCHF4, CYP4F8, GRAMD1B, PPP3CB, PDZRN4, FBXL17, GHRHR, WDR72, NSMAF, DIP2A,
MYF6, MYCBP2, NID1, CHFR, CEP250, CPXM2, OR1S2, NOX4, HDLBP, SRRM4, AIP, VIPR1, FAT2, PTPRK, SEC23IP, ATXN2, TPST2, VAV3, TMPRSS13, CEP170, SCIN, CUX2, OR11A1, PRKCG, NID2,
SLC44A3, ALPL, JAK2, COL22A1, PRSS55, OR2T6, NCOR1, SYNDIG1, CILP, MYH13, MFHAS1, ABCB9, NAV3, TRPV6, SEMA6C, AGAP7P, NHEJ1, PSG6, SH3BP5, TAPBPL, UBR5, XAF1, GPR143, OXTR, CDON,
SAMD1, LIPJ, CACNA1H, MYOM2, COL9A3, SERPINA3, ANXA3, UBA5, NYNRIN, ATR, ZSCAN25, SULT1C4, NLE1, KRT36, MGAM, CCDC180, FCAR, GTF2A1, PCDH11X, CGRRF1, GJB7, FAM184B, MUC12, LILRA1, USP54,
LYSMD3, KRTAP9-8, VAPA, OBP2B, XIRP2, JARID2, OR3A1, TIMM50, HAPLN3, KDM4B, CASP14, ARRDC3, HDAC7, SPEG, PTPRN2, ATAD3C, ZNF418, AMER3, MYOM3, GSG1L, ANP32A, TM2D1, CORO2B, IGDCC3, ZBBX,
POM121L2, OR8I2, SLA, LRRCC1, ANK2, TPSD1, CCR8, ACAA2, DPP6, RAMP1, TIMP4, CASR, SALL1, REG3A, SNX21, WDFY3, KRT27, FEZ1, HMCN1, CACNA1D, PSME4, CNPY4, OR2M5, TMEM132C, VPS13D,
GIMAP1, PRDM7, OR10C1, OCLN, SLC35E1, RBM20, ANKHD1, MED7, ABHD5, INSC, GYG2P1, ADGRL4, CORIN, PLPPR4, FGGY, NFU1, PDE4DIP, DRC1, SPATC1, ELF4, SLC30A1, TNR, CIRSR, EXOC1, FRMPD3,
OR2C1, PCDHA12, MYH8, TKTL1, ATP10A, MEGF6, ZNF44, SLC26A3, CARD6, CLCNKB, SNX6, NPHS2, OBSCN, NCAM1, COL16A1, SORCS1, IGHV1OR21-1, ATP8B3, EVL, TSGA13, SLIT3, CFAP70, SENP7, GLI1, TBC1D2,
LIG1, RNF17, TULP3, KRT8P11, SLC7A11, GTPBP3, PCSK6, TMEFF2, NRDC, RP1L1, ARHGEF15, TNC, COL7A1, ZC2HC1C, KLHDC7A, LRRTM1, MAGEC1, PROS1, ST6GALNAC2, NKD2, ANKHD1-EIF4EBP3, NRXN1, PCDH11Y, MASP1, ASTN1,
ZBTB49, PARP4, SATB2, TXNL1, IL18R1, AARS2, XYLT1, CELSR1, TCERG1L, CEP350, ARSB, SPAG11B, TENT5A, MLLT6, PASD1, NTRK3, COL5A1, DACH2, BCL6, COL6A5, RXFP3, CHD5, SLC6A8, PCDH20, LCE1E,
LAIR1, DNAI2, OR2V2, TM4SF4, APOA2, OR10G7, DMBT1, ZFHX3, TMEM225, RBP3, MAX, SRRM3, KRT73, TEX14, ROBO2, ATP2B2, B4GALNT2, SLC25A13, H4C4, MAP3K9, SLC44A4, OTUD4P1, TRIML1, KIF5A, DYNC1H1,
CAMKK2, MUC17, IMPA1, DPY19L3, IQSEC3, FAM135A, CDCA2, TTN, CCDC39, KIAA1210, OR2S2, CDNF, ECPAS, TRIM21, RELN, KLHL1, CYP24A1, UROC1, DGKQ, SLC12A3, SLC17A8, EPPK1, LRP12, TNRC6B, ADAMTS16,
MYO1B, SLX4, PLEKHG4B, MSH3, NEBL, CD300C, SYNE2, RBM11, OR2T34, USP24, NR1I2, GOLGA6L2, RAD51AP2, HAS2, KCNK2, INTS2, PCDHGA2, SKOR2, APOB, OTOGL, FNDC7, TRIM56, PLOD3, SORL1, OR2L13,
ASTN2, POLQ, SLMAP, NLRP3, NLRP12, SRSF12, COL13A1, MYO15A, FCN1, SPATA3, GHR, NBAS, RPTOR, DCAF8L1, PSKH2, EPS15, CKAP2, PRKD1, MAPK15, PCBP3, ELF2, PCNX2, GRIA2, OR6B1, EP400,
MNDA, ZNF792, HACE1, PTDSS1, ITPR1, PCDHB6, PTCRA, APOBR, CENPI, MTERF2, SACS, PNKP, CNPY2, EEF1AKMT1, ABCC11, SI, BANP, ADCY8, PITPNC1, SETBP1, ZC3H14, CACNA1G, SUPT5H, RACGAP1, UNC79,
ERP27, YJU2, ZNF831, SLIT1, XPO7, ZNF691, NECTIN1, COL4A3, SEMA3C, YEATS2, STOX1, SPICE1, PDE6A, DST, WDR33, TP63, OR2T2, CLCN1, DGKI, IDO2, STARD8, NUFIP1, TNS1, ARHGAP36, KRAS,
ADAD1, SPTA1, USP32, DRC4, GKAP1, SLC25A44, NCOA3, PAPPA2, GBP7, NAP1L4, MAN2B1, SLC12A9, RYR2, GBA2, GLS, ATG4B, KCNA1, OR2T33, PPFIA4, DNAH6, ZFP91-CNTF, BBS12, CSMD2, SLC9D1, PGM5,
ZNF618, ALCAM, HRNR, FBN1, PNP, OTOP3, SIGLEC12, CHRNA6, SP2, PRKDC, KCNA6, RNF212, CACNA1C, CARD11, ANGPTL3, AGPAT3, F5, SRFBP1, SF3B1, FGA, EBF2, CES1, SLC22A3, CHRM1, OR4A47,
NUP37, TCL1A, EPHA10, SERPINA5, RRP8, RASGEF1C, CEP85L, TGFBRAP1, DHTKD1, CLK1, KIAA0319L, DDX54, PA2G4, RTTN, DAAM2, SLC28A1, CABP4, SLC39A5, LILRA2, CELSR2, MYT1, RNF130, UNC80, MOV10, F8,
EVPL, DNAH5, IZUMO2, AQR, OR4E2, LRFN3, RPS7, PIAS4, ATF7IP, TMPRSS11F, KCNK18, CPS1, SAMD9, OLFML2B, PPP4R4, CSMD3, DCHS2, SYNE3, SYNE1, SLC2A13, PLPP4, TROAP, CRABP1, PDS5A, NEDD9,
ZNF608, SPATA31A6, NR1H4, PSD2, PKHD1L1, OR4K5, RENBP, CCDC68, EAF2, CRYBG3, GBE1, CACNB4, ADAM29, POTEF, GLB1L3, EBF1, USP28, KIFAP3, CCT7, ABCA12, CDKL4, AP2A1, ZNF813, STIL, ANTXR1,
PDZD7, GCM2, COBL, CDC7, ASZ1, ZFP91, LRRIQ1, PTPN23, SLC15A2, SYCE1, CES3, LAX1, MAP3K14, ATP2A1, DOCK3, COLEC12, IL1R2, PTGER3, EDEM2, LIPF, PRND, NUDT19, TENM1, PTPRC, OR52M1,
CHODL, CCDC136, UGT2B10, TNN, DOP1A, PHLPP2, FGFR1, FLNC, PCSK4, KIAA2013, ADGRB3, ESCO2, CCDC63, PRRG3, MAP3K11, ZNF251, HSPG2, OR2F2, AQP10, ZNF716, SPATA13, DNAH8, PHF14, UGT2B28, MCF2,
VWA5B1, CFAP57, NHS, DNHD1, CNTN4, STXBP4, LILRA6, MRPL32, NEU2, RIC1, PF4, CEP85, MGAT2, OPN4, ATP13A5, DYNC2H1, CTTNBP2, RBMS1, GZMA, MYO7B, ELFN2, ITIH1, DYNC2LI1, UMOD, SLC36A2,
TRIM39, SH2D4B, MYBPC3, CAPN14, ANO1, POMT2, ZKSCAN4, PHYH, RGS7, FANCC, DOCK4, ACTN2, EVX2, HHIPL2, RTN1, CNTN3, HAPLN1, DCAF6, C8B, ADGRF4, FLG2, GLT1D1, MSLN, KEL, SGK2,
GPATCH8, NLRP14, SIM2, HEG1, NRG3, AFG2A, PLCB3, TRPC4, PCDH10, SH3BP4, RPL4, RUNX2, PLXNA3, ZRSR2P1, SCD5, PDE2A, GPR87, B4GALNT1, SMAD9, RYR3, SLC27A4, TRIM55, CC2D1B, OR2B3, ADH6,
UBR4, SDC2, REG1A, SBNO1, CELF4, KRTAP11-1, CSN1S1, CYP4F11, RAD51D, OR2T8, GP2, USH2A, KLHL23, PAMR1, F13B, PLEKHS1, PSKH1, USP19, STYK1, GOLGA3, DCAF13, STAB1, CDCP1, CNGA2, ODAD4,
CEACAM21, COL19A1, CHIT1, AIF1L, PROX1, MAP4K1, POTEJ, OTOF, ZNF496, HECW1, RBBP8, ADCY1, NOL12, SEPSECS, PCSK7, GJA8, NPHP1, SMYD1, TSLIG3C, RIPOR1, MBD6, AMHR2, MSANTD1, ZNF729, CEP192,
OR6C76, MAP1A, MTMR11, ADHFE1, KRT2, ALG8, CHD8, DNAI4, MME, ZNF750, BCAN, MAP3K5, USP29, PSMD6, WDFY4, ZNF804A, WDR44, CD22, OSBPL10, AMBN, TCHHL1, PRAMEF10, FBLN2, SLC22A6, CCS,
TMTC2, LYST, KATNB1, INSL5, THNSL2, HOXD3, COL15A1, PTPN5, PNISR, KIF21A, SLC26A7, SLC35D3, HOXA7, AMY1C, PPP4R3A, GRM1, GSPT1, SEMA6D, LRFN2, VIRMA, AMN1, LTBP1, TRIM38, DCP1A, EDARADD,
OR6X1, MYO7A, RBM24, TTLL4, DMKN, SEC31B, SLC46A3, RPL26, QSOX2, OR2H1, CNTNAP5, ZDBF2

Gene list: NCI-H358
